# antennal lobe glomerulus D

Organism: Drosophila melanogaster
Source: FlyBase phenotype annotations (phenotypic class, or the anatomical structure affected)

Dorsal glomerulus of the adult antennal lobe. It lies dorsal to glomerulus DC1, and medial to glomerulus DL4.

Genes whose perturbation gives this phenotype (3):
- acj6 (abnormal chemosensory jump 6): acj6<6> (somatic clone) PMID:17276922
- Chi (Chip): Chi<e5.5> PMID:17276922
- kug (kugelei): kug<ΔICD.3xGFP> PMID:39055932; kug<N103-2> (absent) PMID:39055932

Identifier: FBbt:00003960
Synonyms: antennal glomerulus D
Parent terms: is a adult olfactory antennal lobe glomerulus
